microRNA set: long-chain-acyl-CoA dehydrogenase activity (GO:0004466)
Species: Homo sapiens
Database: miEAA, GO Annotations indirect mature

microRNAs (45):
hsa-miR-1-3p, hsa-miR-1228-3p, hsa-miR-124-3p, hsa-miR-1273h-5p, hsa-miR-149-3p, hsa-miR-2276-5p, hsa-miR-30b-3p, hsa-miR-30c-1-3p, hsa-miR-30c-2-3p, hsa-miR-31-3p, hsa-miR-3122, hsa-miR-3183, hsa-miR-34b-3p, hsa-miR-3689a-3p, hsa-miR-3689b-3p, hsa-miR-3689c, hsa-miR-383-3p, hsa-miR-3913-5p, hsa-miR-4279, hsa-miR-450a-1-3p, hsa-miR-4659a-3p, hsa-miR-4659b-3p, hsa-miR-4723-3p, hsa-miR-4728-5p, hsa-miR-541-3p,
hsa-miR-6089, hsa-miR-6134, hsa-miR-615-3p, hsa-miR-642a-5p, hsa-miR-6513-5p, hsa-miR-654-5p, hsa-miR-6769b-3p, hsa-miR-6779-5p, hsa-miR-6780a-5p, hsa-miR-6785-5p, hsa-miR-6788-5p, hsa-miR-6799-5p, hsa-miR-6845-3p, hsa-miR-6875-3p, hsa-miR-6883-5p, hsa-miR-6892-3p, hsa-miR-7106-5p, hsa-miR-7110-3p, hsa-miR-7111-3p, hsa-miR-887-5p
